# adenohypophysis

Organism: Mus musculus
Source: Alliance of Genome Resources curated wild-type expression
Aspect: anatomical structure

Genes expressed here (195):
- Abca2: (TS28, immunohistochemistry) PMID:22860215
- Aldh1a2: (TS20, RNA in situ) PMID:23674600; (TS28, RNA in situ) PMID:11744377; 1 more
- Apbb1ip: (TS23, RNA in situ) PMID:21267068
- Apex1: (TS23, RNA in situ) PMID:21267068
- Aplp1: (TS23, RNA in situ) PMID:21267068
- Art1 (ADP-ribosyltransferase 1): (TS23, RNA in situ) PMID:21267068
- Ascl1: (TS25, RNA in situ) PMID:11447259; (TS20, RNA in situ) PMID:11447259; 1 more
- Atp1b1: (TS23, RNA in situ) PMID:21267068
- AU040320: (TS23, RNA in situ) PMID:21267068
- Axin2 (axin 2): (TS23, RNA in situ) PMID:21267068
- Bbs9: (TS23, RNA in situ) PMID:21267068
- BC027582: (TS23, RNA in situ) PMID:21267068
- Bcar3 (breast cancer anti-estrogen resistance 3): (TS23, RNA in situ) PMID:21267068
- Bcl11a: (TS22, RNA in situ) PMID:15465497
- Bglap3 (bone gamma-carboxyglutamate protein 3): (TS23, RNA in situ) PMID:21267068
- Btbd3: (TS23, RNA in situ) PMID:21267068
- Cadps2: (TS24, immunohistochemistry) PMID:16506193
- Casp6: (TS23, RNA in situ) PMID:21267068
- Cck: (TS20, RNA in situ) PMID:18462884; (TS25, RNA in situ) PMID:18462884; 1 more
- Cdca7l: (TS23, RNA in situ) PMID:21267068
- Cdcp1: (TS23, RNA in situ) PMID:21267068
- Cdh1: (TS20, immunohistochemistry) PMID:7743137; (TS27, immunohistochemistry) PMID:27564454
- Cdh3 (cadherin 3): (TS20, immunohistochemistry) PMID:7743137
- Cdin1: (TS23, RNA in situ) PMID:21267068
- Cdk5rap1: (TS23, RNA in situ) PMID:21267068
- Cetn3: (TS23, RNA in situ) PMID:21267068
- Cga: (TS20, immunohistochemistry) PMID:9463347; (TS20, immunohistochemistry) PMID:16840539; 12 more
- Cmtm8: (TS23, RNA in situ) PMID:21267068
- Col18a1: (TS23, RNA in situ) PMID:21267068
- Coq8b: (TS23, RNA in situ) PMID:21267068
- Coxfa4: (TS23, RNA in situ) PMID:21267068
- Crabp2: (TS20, RNA in situ) PMID:1333403
- Cthrc1: (TS28, immunohistochemistry) PMID:23056600
- Dll1: (TS20, RNA in situ) PMID:14732396
- Dll3: (TS27, RNA in situ) PMID:14732396
- Dmd: (TS22, RNA in situ) PMID:1429837
- Dmrta2: (TS20, RNA in situ) PMID:41630050; (TS26, RNA in situ) PMID:41630050; 1 more
- Efna5: (TS21, RNA in situ) PMID:10781950; (TS20, RNA in situ) PMID:10781950
- Elovl2: (TS23, RNA in situ) PMID:21267068
- En2: (TS20, RNA in situ) PMID:2907320
- Eps15: (TS22, RNA in situ) PMID:7566980
- Eps8l2: (TS23, RNA in situ) PMID:21267068
- Erc2: (TS23, RNA in situ) PMID:21267068
- Esrra (estrogen related receptor, alpha): (TS23, RNA in situ) PMID:9256346; (TS21, RNA in situ) PMID:9256346
- Etv1: (TS23, RNA in situ) PMID:9285689
- Etv4: (TS23, RNA in situ) PMID:9285689
- Etv5: (TS23, RNA in situ) PMID:9285689
- F11r (F11 receptor): (TS23, RNA in situ) PMID:21267068
- F3: (TS23, immunohistochemistry) PMID:8686734
- Fam216a: (TS23, RNA in situ) PMID:21267068
- Fdps: (TS23, RNA in situ) PMID:21267068
- Fgf1: (TS23, RNA in situ) PMID:21267068
- Fgf16: (TS21, RNA in situ) PMID:18773497
- Foxa2: (TS23, RNA in situ) PMID:28973288; (TS26, RNA in situ) PMID:28973288; 1 more
- Foxf1 (forkhead box F1): (TS28, knock-in reporter) PMID:12711542
- Foxl2: (TS26, immunohistochemistry) PMID:18351662; (TS26, immunohistochemistry) PMID:16840539; 6 more
- Frk: (TS23, RNA in situ) PMID:21267068
- Fshb: (TS25, immunohistochemistry) PMID:24227653; (TS26, RNA in situ) PMID:23674600
- Fv1: (TS23, RNA in situ) PMID:21267068
- Fzd2 (frizzled class receptor 2): (TS20, RNA in situ) PMID:11845287
- Gabre: (TS23, immunohistochemistry) PMID:10022198
- Gata2: (TS25, RNA in situ) PMID:11447259; (TS20, RNA in situ) PMID:23674600
- Gck: (TS22, RNA in situ) PMID:17626619
- Gdf9: (TS28, immunohistochemistry) PMID:19505950
- Get3: (TS23, RNA in situ) PMID:21267068
- Gh: (TS25, immunohistochemistry) PMID:24227653; (TS25, immunohistochemistry) PMID:18462884; 9 more
- Ghrhr: (TS25, RNA in situ) PMID:1334535; (TS26, RNA in situ) PMID:1334535; 1 more
- Gli1: (TS26, RNA in situ) PMID:28807898
- Gnrhr: (TS22, RNA in situ) PMID:11944940
- Gpr50: (TS28, immunohistochemistry) PMID:22860215
- Gpx3: (TS24, immunohistochemistry) PMID:21948268; (TS26, immunohistochemistry) PMID:21948268; 10 more
- Gramd1c: (TS23, RNA in situ) PMID:21267068
- Grhl2: (TS28, immunohistochemistry) PMID:27564454; (TS27, immunohistochemistry) PMID:27564454; 1 more
- Hlf: (TS25, RNA in situ) PMID:11447259
- Id1: (TS20, RNA in situ) PMID:7637581
- Id2: (TS20, RNA in situ) PMID:7637581
- Igf2: (TS22, RNA in situ) PMID:11944940
- Igfbp5 (insulin-like growth factor binding protein 5): (TS22, RNA in situ) PMID:11944940; (TS26, RNA in situ) PMID:11944940
- Igsf1: (TS23, RNA in situ) PMID:21267068
- Igsf9: (TS23, RNA in situ) PMID:21267068
- Insm1: (TS25, knock-in reporter) PMID:24227653; (TS25, immunohistochemistry) PMID:24227653
- Ints15 (integrator complex subunit 15): (TS23, RNA in situ) PMID:21267068
- Isl1: (TS20, immunohistochemistry) PMID:9463347
- Itga4: (TS23, RNA in situ) PMID:21267068
- Kirrel1: (TS20, RNA in situ) PMID:22205279
- Klhl24: (TS23, RNA in situ) PMID:21267068
- Kpna1: (TS23, RNA in situ) PMID:21267068
- Lhb: (TS27, immunohistochemistry) PMID:27564454; (TS24, immunohistochemistry) PMID:30811539; 2 more
- Lhx3: (TS28, RNA in situ) PMID:9388186; (TS28, northern) PMID:7811383; 12 more
- Lhx4: (TS20, RNA in situ) PMID:9388186; (TS28, RNA in situ) PMID:9388186
- Lmo4: (TS22, RNA in situ) PMID:9736723
- Lrrk2: (TS28, RNA in situ) PMID:23675505
- Mageh1: (TS23, RNA in situ) PMID:21267068
- Map7: (TS26, RNA in situ) PMID:9745708
- Mapk13: (TS23, RNA in situ) PMID:21267068
- Marchf1: (TS23, RNA in situ) PMID:21267068
- Mbd5: (TS28, knock-in reporter) PMID:25001218
- Mdk: (TS21, RNA in situ) PMID:1689730
- Mki67 (antigen identified by monoclonal antibody Ki 67): (TS24, immunohistochemistry) PMID:22154697; (TS28, immunohistochemistry) PMID:22154697
- Mrpl24: (TS23, RNA in situ) PMID:21267068
- Msx1: (TS20, RNA in situ) PMID:1358591
- Mtus2: (TS23, RNA in situ) PMID:21267068
- Myo19: (TS23, RNA in situ) PMID:21267068
- Myo7a: (TS26, RNA in situ) PMID:9278160; (TS21, RNA in situ) PMID:9278160; 10 more
- Nat8f2: (TS23, RNA in situ) PMID:21267068
- Nbea: (TS28, RT-PCR) PMID:15071111
- Nectin4: (TS23, RNA in situ) PMID:21267068
- Nefl: (TS23, RNA in situ) PMID:21267068
- Nes: (TS26, immunohistochemistry) PMID:20625432
- Neurod1: (TS24, immunohistochemistry) PMID:18388149; (TS22, immunohistochemistry) PMID:18388149; 7 more
- Nkx3-1: (TS20, RNA in situ) PMID:23674600; (TS20, RNA in situ) PMID:10415359; 1 more
- Nog: (TS28, knock-in reporter) PMID:17359964
- Notch2: (TS26, immunohistochemistry) PMID:14732396; (TS20, immunohistochemistry) PMID:14732396; 1 more
- Npnt: (TS24, RNA in situ) PMID:11546798
- Nqo2: (TS23, RNA in situ) PMID:21267068
- Nr0b1: (TS27, immunohistochemistry) PMID:16384867; (TS22, RNA in situ) PMID:9121493; 2 more
- Nr4a2: (TS28, immunohistochemistry) PMID:18388149; (TS26, immunohistochemistry) PMID:18388149; 2 more
- Nr5a1: (TS22, immunohistochemistry) PMID:16384867; (TS27, immunohistochemistry) PMID:16384867; 3 more
- Orc5: (TS23, RNA in situ) PMID:21267068
- Pacsin1: (TS23, RNA in situ) PMID:21267068
- Parp8 (poly (ADP-ribose) polymerase family, member 8): (TS23, RNA in situ) PMID:21267068
- Patz1: (TS20, RNA in situ) PMID:22886576
- Pcna: (TS27, immunohistochemistry) PMID:27564454
- Pcp4: (TS27, RNA in situ) PMID:12609609
- Pcsk2 (proprotein convertase subtilisin/kexin type 2): (TS26, RNA in situ) PMID:23674600
- Pdcd1lg2: (TS28, immunohistochemistry) PMID:23090063; (TS26, immunohistochemistry) PMID:23090063
- Pde11a: (TS28, immunohistochemistry) PMID:33127481
- Pdgfc: (TS22, immunohistochemistry) PMID:11744381
- Phf6: (TS24, immunohistochemistry) PMID:17698420; (TS23, RNA in situ) PMID:17698420; 4 more
- Phyh: (TS23, RNA in situ) PMID:21267068
- Pithd1: (TS23, RNA in situ) PMID:21267068
- Pitx1: (TS23, RNA in situ) PMID:8755540; (TS23, RNA in situ) PMID:21267068; 3 more
- Pomc: (TS20, immunohistochemistry) PMID:9463347; (TS24, RNA in situ) PMID:11731482; 16 more
- Pou1f1: (TS25, RNA in situ) PMID:11447259; (TS24, RNA in situ) PMID:1334535; 7 more
- Pou3f4: (TS20, RNA in situ) PMID:23674600
- Prkci: (TS24, RNA in situ) PMID:16931174; (TS22, RNA in situ) PMID:16931174; 1 more
- Prkcz: (TS22, RNA in situ) PMID:16931174; (TS20, RNA in situ) PMID:16931174; 1 more
- Prl: (TS26, RNA in situ) PMID:23674600; (TS25, immunohistochemistry) PMID:24227653; 1 more
- Prop1: (TS25, RNA in situ) PMID:11447259; (TS21, immunohistochemistry) PMID:11731482; 1 more
- Prr15l: (TS23, RNA in situ) PMID:21267068
- Prss28: (TS28, RNA in situ) PMID:16384867
- Prss8: (TS23, RNA in situ) PMID:21267068
- Psmd12: (TS23, RNA in situ) PMID:21267068
- Psme3ip1: (TS23, RNA in situ) PMID:21267068
- Ptch1 (patched 1): (TS20, RNA in situ) PMID:28807898; (TS26, RNA in situ) PMID:28807898; 1 more
- Rab27a: (TS23, RNA in situ) PMID:21267068
- Rab27b: (TS23, RNA in situ) PMID:21267068
- Rapgef5: (TS23, RNA in situ) PMID:31163262; (TS21, RNA in situ) PMID:31163262
- Rara: (TS21, RNA in situ) PMID:10842077
- Rere: (TS23, RNA in situ) PMID:21267068
- Rfx4: (TS24, RNA in situ) PMID:12925582
- Rgs2: (TS24, RNA in situ) PMID:15661635; (TS20, RNA in situ) PMID:15661635; 1 more
- Rilpl1: (TS23, RNA in situ) PMID:21267068
- Ripk4 (receptor-interacting serine-threonine kinase 4): (TS23, RNA in situ) PMID:21267068
- Rora: (TS28, RNA in situ) PMID:14966198; (TS28, immunohistochemistry) PMID:14966198
- Rorb (RAR-related orphan receptor beta): (TS28, RNA in situ) PMID:14966198
- Rtl1 (retrotransposon Gaglike 1): (TS20, immunohistochemistry) PMID:33484574
- Scarb1: (TS23, RNA in situ) PMID:21267068
- Sez6l2: (TS23, RNA in situ) PMID:21267068
- Shh: (TS26, RNA in situ) PMID:28807898; (TS26, immunohistochemistry) PMID:28807898
- Six3: (TS23, RNA in situ) PMID:10473118
- Six6: (TS23, RNA in situ) PMID:10473118
- Smad1: (TS23, RNA in situ) PMID:9566949; (TS25, RNA in situ) PMID:9566949
- Smad2: (TS23, RNA in situ) PMID:9566949; (TS25, RNA in situ) PMID:9566949
- Sod1: (TS22, RNA in situ) PMID:17786570
- Sorcs1: (TS28, RNA in situ) PMID:11201086
- Sox2: (TS27, immunohistochemistry) PMID:27564454
- Sox9: (TS25, immunohistochemistry) PMID:24227653
- Spice1: (TS23, RNA in situ) PMID:21267068
- Srsf10: (TS23, RNA in situ) PMID:21267068
- Ssbp2: (TS23, RNA in situ) PMID:21267068
- St14: (TS23, RNA in situ) PMID:21267068
- Stam2: (TS26, knock-in reporter) PMID:22143071
- Stxbp2 (syntaxin binding protein 2): (TS23, RNA in situ) PMID:21267068
- Taco1: (TS23, RNA in situ) PMID:21267068
- Tbx19: (TS20, RNA in situ) PMID:11447259; (TS21, RNA in situ) PMID:11447259; 5 more
- Tbx3: (TS20, RNA in situ) PMID:23674600
- Tdg: (TS26, RNA in situ) PMID:9794235
- Tes: (TS23, RNA in situ) PMID:21267068
- Tfdp1: (TS20, RNA in situ) PMID:9000141
- Thrb: (TS23, RNA in situ) PMID:21267068
- Tle3: (TS24, immunohistochemistry) PMID:18037398
- Tmem70: (TS23, RNA in situ) PMID:21267068
- Trmt112: (TS21, RNA in situ) PMID:22685353
- Tshb: (TS20, immunohistochemistry) PMID:9463347; (TS25, immunohistochemistry) PMID:24227653; 9 more
- Tshr: (TS21, RNA in situ) PMID:38246572; (TS28, RNA in situ) PMID:38246572
- Uchl1: (TS22, immunohistochemistry) PMID:14562616
- Vat1l: (TS23, RNA in situ) PMID:21267068
- Vegfa: (TS22, knock-in reporter) PMID:10433823
- Vegfd (vascular endothelial growth factor D): (TS20, RNA in situ) PMID:9622638
- Wnt5a (WNT family member 5A): (TS22, immunohistochemistry) PMID:18351662
- Zbtb16: (TS24, RNA in situ) PMID:7623123
- Zbtb7b: (TS23, RNA in situ) PMID:21267068
- Zfp219: (TS23, RNA in situ) PMID:21267068
- Zfp7: (TS23, RNA in situ) PMID:21267068

Further genes annotated to more specific terms (174):
Acvr1, Acvrl1, Adamts5, Adamts9, Adgrb2, Adgre5, Adipor2, Aff1, Aoc3, Atp8a1, Atrx, Avpr1b, B3galt2, B3galt5, Barx2, Bex1, Bex2, Bex3, Bex4, Bmp2, Bmpr1a, Brpf1, Btg2, Cacna1c, Cacng4,
Calcr, Capn7, Casp3, Ccn2, Ccnd2, Ccne1, Cdh2, Cdkn1a, Cdkn1c, Celsr2, Chd7, Chst3, Col2a1, Crb1, Crhr1, Dbpht2, Ddx20, Dlk1, Dlx1, Dlx3, Dnmt1, Dtx3l, Ecrg4, Eda, Epha2,
Eps15l1, Erap1, Esrrg, Etv3, Eya1, Fbxo25, Fgfr2, Fn1, Foxd1, Foxg1, Foxm1, Foxo1, Fstl1, Fzd1, Fzd6, Fzd8, Gabra4, Gfra4, Gipc1, Gli3, Gpha2, Gpr19, Gpr6, Gpx1, Grik5,
Grk5, Grm7, Gsk3b, Gtf2ird1, Hap1, Hes1, Hes3, Hes6, Hesx1, Hspg2, Htr1f, Id3, Il17rd, Itgb5, Lama1, Lama3, Lamb1, Lats2, Lmbr1l, Lonp2, Lpar2, M6pr, Mapkapk2, Mirg, Mmp16,
Mtmr1, Mtmr2, Nme1, Nnat, Notch3, Nr6a1, Nrp1, Ofd1, Otx2, Parp9, Pax6, Pcdh15, Pcdh19, Pcsk1, Pdgfa, Pitx2, Plagl1, Plxna2, Plxnb1, Plxnb2, Ppm1f, Ppm1g, Preb, Prelid2, Ptch2,
Ptprf, Ptpro, Rarb, Rax, Rb1, Rbp1, Reln, Rgs4, Rian, Rxrg, Safb, Sall1, Sema4c, Sema5a, Sema6c, Sgpl1, Skil, Slc40a1, Slc6a11, Slc6a9, Slc7a8, Slc9a6, Snai2, Sod2, Sp4,
Spry1, Spry2, Spry4, Srfbp1, Sstr1, Stk17b, Tceal1, Tceal3, Tceal5, Tceal8, Tceal9, Tgfbi, Tgfbr1, Timeless, Tle2, Tmeff1, Tmsb10, Tpp1, Wls, Wnt11, Wnt16, Zfp24, Zfp592, Zhx1

Identifier: EMAPA:17514
Parent terms: part of pituitary gland
Child terms with annotated genes: adenohypophysis pars anterior (101); adenohypophysis pars intermedia (85); adenohypophysis pars tuberalis (10); remnant of Rathke's pouch (128)
